# High Grade Sarcoma

Organism: Homo sapiens
Source: DisGeNET, all sources
Class: Neoplastic Process

Score below 0.1, mostly text-mined (9):
- KRAS (KRas proto-oncogene, GTPase)
- CDK4 (cyclin dependent kinase 4)
- EGFR (epidermal growth factor receptor)
- H3-3A (H3.3 histone A)
- H3-3B (H3.3 histone B)
- MDM2 (MDM2 proto-oncogene)
- RORC (RAR related orphan receptor C)
- SNAI1 (snail family transcriptional repressor 1)
- YWHAE (tyrosine 3-monooxygenase/tryptophan 5-monooxygenase activation protein epsilon)

UMLS: C1334008
